Gene list: Autoinflammatory disease
Species: Homo sapiens
Database: Enrichr library DisGeNET
Set type: genes associated with a disease
Resource: https://www.disgenet.org

Genes (12):
ATP6AP2, IL1B, IL36R, IL36RN, MEFV, NECTIN1, NLRP12, NLRP3, NOD2, NR1I2, TNF, TNFRSF1A
